Muscle-cd4-positive, alpha-beta t cell
Homo sapiens, Harmonizome dataset Tabula Sapiens Gene-Cell Associations

cd4-positive, alpha-beta t cell from muscle associated with CL_0000624 (Tabula Sapiens)

Set type: cell type
Association: gene-cell type associations by differential expression of gene across cell types
Measurement: gene expression by RNA-seq

Genes (100):
TTN, TPM1, NEFH, HBA1, CSTB, TCAP, TXNDC5, SLC25A4, LAPTM4B, PKIA, ACP5, GSTM3, PFKP, AKR1B1, EMC10, CLIC3, LPCAT1, S100P, PEG10, ACTA1, CRYL1, SLC16A4, ACTC1, GCHFR, PPP1R12B,
ISYNA1, FDX1, HOPX, LRRC39, SC5D, MDH1, ESR1, TSPAN2, TNNI1, MB, MYH11, PDLIM5, BDH2, CCDC28B, TESC, FASN, CKM, FTL, S100A9, SLC16A1, SUCLG1, TRIM24, DUSP4, MLF1, TPMT,
AGFG2, IFI6, BNIP3, ELP5, XRCC4, ANXA4, CHCHD10, ATP2A2, PEPD, DENND2C, CISD1, PERP, CTSH, ANKRD36C, CHEK1, PDLIM7, TNNC2, PDHA1, HIGD1A, MSRA, MBIP, CTSD, LDHB, NME4, CYB5A,
KIAA1191, MSMO1, GRHPR, ACADSB, MTFR1L, PHPT1, CLCF1, SPON2, ECHS1, GCSH, PRDX2, PCSK1N, ACAA2, AGL, SH3YL1, GNG5, ISOC1, FADS1, CTSS, TMED3, SERPINH1, SLC39A8, USP13, ZBED2, STARD4
